Organism: Mus musculus
Source: miEAA, miRTarBase mature

microRNAs (13):
mmu-let-7b-5p, mmu-miR-149-5p, mmu-miR-15a-5p, mmu-miR-181a-5p, mmu-miR-181b-5p, mmu-miR-181c-5p, mmu-miR-181d-5p, mmu-miR-19b-3p, mmu-miR-24-3p, mmu-miR-301b-3p, mmu-miR-30e-5p, mmu-miR-384-3p, mmu-miR-664-3p

microRNA set: Atp2a2
